microRNA set: FLNC
Species: Homo sapiens
Database: miEAA, NPInter mature

microRNAs (11):
hsa-miR-650, hsa-miR-454-3p, hsa-miR-3126-3p, hsa-miR-185-3p, hsa-miR-1915-3p, hsa-miR-92a-2-5p, hsa-miR-644a, hsa-miR-147a, hsa-miR-378a-3p, hsa-miR-485-3p, hsa-miR-149-3p
